Factor: ZKSCAN1 (zinc finger with KRAB and SCAN domains 1)
Organism: Homo sapiens
Source: GTRD 20.06 (part 2 of 3)
Method: at least one ChIP-seq meta-cluster of the factor in the promoter, -1000 to +100 bp from the transcription start site

Bound genes, continued:
KPNA1, LRPPRC, ZNF250, ENSG00000227775, NLE1, SPOCD1, ZMYM5, SYNGR3, ENSG00000272524, RSBN1, MARCHF10, TMEM120B, TLE3, AP001267.4, TMEM179B, RNU7-124P, ADSS2, LINC02268, C9orf40, ECI2, SREBF2, PAQR8, AC005256.1, ADNP, TMEM231,
SOX2-OT, NDST1, CCDC85A, AFF2, ZFP69B, LTBR, RIMBP3, CEP250, MPDU1, CENPB, DDX19A-DT, ANKRD6, CRCP, DNAJA2-DT, PRC1, KCTD18, TNS1, MINDY1, PDCD6, ENSG00000272556, CHURC1, PPIG, RIF1, THAP7, POC1B-GALNT4,
CNRIP1, APBA3, APOO, ENSG00000204055, SETD6, SPART, ENSG00000235035, SLC39A11, ENSG00000249240, PMFBP1, FANCD2, CEP57L1, DIAPH1, MYCNUT, GCLC, LOC101927344, MIR3188, SDC4, Z82244.2, SDCBP2, SPAG8, CTDSP1, YWHAQ, GRHPR, DENND4B,
ENSG00000239969, TOP6BL, ENSG00000273015, USF1, ABCF3, HFM1, ENSG00000215447, ENSG00000272205, AGGF1, RPL37A-DT, BTBD9, PTDSS1, TMEM9B, ENSG00000231856, PIK3R2, KAT6A, AC005342.1, DDX56, AC005696.1, SIRT4, TLE4, TRMT112, TSN, TTC41P, ATP6V0D1-DT,
MYL5, LHPP, LOC101929609, NOP10, PTPN4, IRF2-DT, SLC25A1, TCF19, USP48, COA7, FTCDNL1, ERCC6L2-AS1, PIN1, GNB1L, BCKDK, ENSG00000272617, CLN8, ADGRG4, ENSG00000266950, AP000355.1, ANKS3, SCAMP1-AS1, ENSG00000224816, GAD1, DHX9,
BBS1, VPS26C, PAM, PTGES2-DT, MIR5091, SLC35A3, FGF5, FBLIM1, TMTC3, AC005519.1, MAPK1IP1L, EMD, ENSG00000256950, MIR4525, DGUOK-AS1, PCNT, HTR1E, TIMM29, ABI1, TRIM62, TEC, SENP6, ENSG00000224067, IRF2, ATG4B,
CFAP20DC, GATAD1, CALM1, PKM, TEAD1, RNF150, MICAL2, IST1, NMU, HDAC1, FABP5P5, SLC38A3, ATP5MC1, RPL35A, LOC124900370, AL118558.3, FLVCR1, AL009181.1, PIGT, TMEM214, SELENOM, ANGPT1, LINS1, DDX18, GNAT1,
SUZ12, GDI2, H3C13, ASF1B, KCTD6, TRIM25, PCBP1, GPR160, NDUFC2-KCTD14, NORAD, SPRYD7, GRIFIN, ZNF587B, BCL7C, TBPL1, LOC105379327, RPL32P6, NELFCD, KDM3B, HIRA, RABL2A, MEX3D, MINDY2, FAM131B-AS2, ZNF585A,
SSU72-AS1, MND1, TRPC4AP, ELAVL1, C3orf70, TCTN3, OMA1, MAP3K3, CTSA, PPME1, KIFC2, NOXA1, RESF1, ENSG00000261832, MGA, AL662884.1, TSLIG1, ZNF33A, FLJ38576, MMS19, HIRIP3, MAP4, AC010205.1, HSPA5-DT, CPEB4,
RBMX, ZBTB48, NUP93, ENSG00000253720, EFHD1, CCND2, GM2A, PIGB, ZC2HC1C, MIR193BHG, BST2, ZNF264, DUSP28, LTA4H, DUS1L, LNCOC1, TSKU, TP53I11, AC079466.2, UBXN2A, DNAJC11, ENSG00000257720, SDHAP1, COPS6, TFE3,
SF3B1, HTATSF1, KRABD2, TMEM68, PALB2, PDSS1, NFX1, ENSG00000186301, ENSG00000269533, ENSG00000258101, VARS1, AL732314.6, NRSN2, RHBDL1, LINC01116, PARN, MKRN2, TADA2B, ANKRD13C, LOC105369167, CAGE1, FCHO1, BRD10, NOL3, CAPRIN2,
TIMM21, RBBP6, NRP2, RN7SL718P, SCRN2, AC211476.2, LRRC8B, LIPE, UBA2, GAB2, MLST8, FASTKD5, PLCXD2, AC106028.2, ABRAXAS1, ADAM17, RBM28, APC, H2BC17, FAM222B, NAA10, ZBTB43, EZR-AS1, RTKN, SLC38A10,
ENSG00000254536, SH3GLB1, PTPN9, PCGF2, RNF19B, AQP6, ZNF517, CST3, ENSG00000274874, ACTN2, ABL1, SETD3, LRFN4, FBL, GGA2, FAM149B1, C2orf42, RUFY2, CRTC3-AS1, NHSL3, S100A11, RPL39L, CFAP92, NFIX, ASTL,
DNM2, EDC4, SNORD43, SNORD54, FKBP4, NOL10, C20orf96, EFNA4-EFNA3, IRS2, APOB, MRGBP, CIPC, BECN1, H3C12, TEN1-CDK3, ULBP1, H3P41, ENSG00000273356, CALM2, MRPL52, ACP1, FLG-AS1, FASTKD2, BDP1, VWA8-AS1,
TMEM147, POU2F1, ANKRD31, IGBP1, ENSG00000158747, EPN2, CCDC175, DHRS1, MAPT, SLC31A2, STAM, STAT1, ENSG00000267598, ANKRD52, PPP1R37, NELFA, HSD17B8, CLN3, CCN2, MDC1, ASPSCR1, FUBP3, SDAD1P1, HNRNPDL, ITPKC,
ANXA2R, KLHL20, MIA3, ENSG00000253383, ZMYM4, ZFAND3-DT, SNORD38B, C14orf119, HMGA1, TPD52L1, ILKAP, ENSG00000226659, EXOC7, PCOLCE, HM13, AACS, AC133919.2, ENSG00000260669, OAZ1, DGKA, CREB1, CLMN, KLF1, PRORSD1P, OPA1,
ATXN1L, GMDS-DT, SLC22A3, ENSG00000274760, RNU1-38P, ZC3HAV1, MRM1, AC137630.3, PNMT, SLTM, CYP4F3, HDAC2, SRD5A3, ATXN2L, GUSBP2, ENSG00000270604, GREB1, PIK3CB, ATL2, FANCA, RBPJL, TPCN1, LOC100996437, CSNK2B, PROSER3,
CORO7-PAM16, CHODL, KMT5B, NBPF12, C19orf44, AC079949.2, EXOSC6, TBCD, ZYG11B, RPL36A, ENSG00000267239, SDHAP2, POLR2M, NUP214, RAB37, HJV, CFAP54, KBTBD11-OT1, SCNN1G, CENPS-CORT, UBALD1, ENSG00000263884, CAPS2, IDUA, ELAC1,
H2AC11, MRPS26, ENSG00000261431, ENSG00000271991, NAF1, RNF38, GOSR2, RANBP3-DT, ENSG00000269681, ENSG00000223920, PDCD6IP, XBP1, HSPA5, AC078846.1, ENSG00000253603, ENSG00000249673, ATP5F1B, TFEC, AP001107.5, ENSG00000277119, TBC1D13, SORL1, RUNX1T1, FOSL2, BMS1,
EID2B, PATL2, MED18, SLC33A1, RASSF4, LRRC37A3, AHSA2P, MYD88, SH2D1A, NUBPL, PNKD, SEMA4C, ZNF213-AS1, RNVU1-19, RNF213-AS1, ENSG00000235354, LAMP2, BLCAP, PHLDB1, THAP8, UBL7-DT, EVL, BIN1, RHOT2, ENSG00000257052,
AC005920.1, PGBD5, TADA2A, KLHL22, MLLT10, ZNF816, EZR, UBXN6, ARHGEF2, UBE2G2, MRPL34, FAM111A, FAM219B, A2ML1, STRIP2, CRYM, DRAP1, AL731577.1, KLKP1, MIR3613, ENSG00000225506, PSMG4, ENSG00000260275, SLC29A3, RN7SKP175,
AFTPH, ENDOG, C19orf25, NFKBIA, FLNC, STK10, CEMP1, ZNF649, ENSG00000175170, ENSG00000234494, SPEF1, BCR, ENSG00000263293, SEPTIN7P9, ENSG00000159216, VCF1, MTF2, FBXO45, CDC42SE1, ENSG00000257800, SP8, PPP4R3A, ZNF653, FILIP1L, AGPAT5,
SFTPC, SNX8, ZDHHC5, GNA13, MKRN3, EMC7, TGFB3, COG4, FBXL13, AC010336.2, NUDT5, AC090527.3, PLEKHA7, USP24, C19orf81, USHBP1, LRP12, TMEM184B, HEATR6, RFC1, MFAP3, ZNF689, IGF2BP3, YAP1, PDXK,
DHPS, ZNF678, AC009102.1, POM121C, FBXO30, SYNE3-AS1, RPRD2, TMEM17, ITSN1, NF1, AHNAK2, AC145285.3, SF3A3, EPOR, CANX, GCAT, ENSG00000273270, KBTBD4, ARL2, BYSL, AC016526.4, ENSG00000244560, SNHG11, ENSG00000273571, H4C2,
H2BC13, BIRC6, SIN3B, TAFAZZIN, BHLHE40-AS1, ARHGAP40, RHOBTB2-AS1, ENSG00000283142, POLR2J4, PAPSS2, SOCS2, PHYHIP, SAMD4B, MAGEA1, ENSG00000253852, MIR429, NCAPD3, CAB39L, TMEM65, CRELD1, MYL12A, ARPC3, SLC67A1, MSANTD2-AS1, SAP30-DT,
ENSG00000263307, FAM20B, AC103925.1, ZCWPW1, GNB5, AFG2A, ENSG00000255517, IGLV9-49, FPGT, SPTB, SUPT7L, TSEN54, ADIPOR1, CYB5R3, AGAP3, NAGPA, ENSG00000244573, UNC5A, RING1, ENSG00000279799, AXIN2, ENSG00000225446, FLT3LG, PUM3, SSR4P1,
SNORD12C, PNCK, RHOF, RNF187, NUP153, IGSF23, PFDN4, ENSG00000237419, AKR1D1, LINC03016, MIR7-3, ASB6, PDLIM7, ZNF274, DOK1, ENSG00000257921, SNX19, SLC9A3-OT1, ARL6IP1, RAN, POLR1C, RN7SKP259, ENSG00000272438, ELOA, NRBP1,
SLC2A1-DT, LZTR1, EIF2A, OBSL1, CTSZ, SEMA4D, DIP2C, SSBP1, C1R, ZFX-AS1, ANKDD1A, NDC80, NECTIN1, RPL15, PAIP1, GLG1, ID1, CERS2, TMEM131L, H3C10, STEAP3, CCDC97, SBDS, DNAAF3, TJAP1,
ZNF564, KDM6B, ATG101, HSPD1, C1orf74, ENSG00000188365, NR4A3, ELP1, RAC3, STAT6, EPB41L5, RCHY1, ADAMTS3, DHX40, CASD1, DMTF1, NME6, IGLV3-21, ENSG00000283162, CIB2, ZNF346, AL590714.1, NAMPT-AS1, CDK3, ENSG00000260774,
YTHDC1, MPIG6B, DCAF7, ELN, TCHP, CDRT4, NACC1, SBNO2, HSPA8, AC012615.1, ENSG00000278013, ZNF460, ENSG00000226944, RFFL, GINS2, MKLN1, IDI1, EMC8, NVL, FOXA1, FABP5P3, ENSG00000232240, PTPN18, TMEM69, RNU2-58P,
ENSG00000255533, SAYSD1, ZNF490, ZNF805, RABGEF1, PSMA7, ENSG00000272762, NDUFAF5, ENSG00000120709, AC231533.1, LOC124900193, DNMBP-AS1, ENSG00000268750, MED10, UTP25, ENSG00000230337, DZANK1, RUVBL1, BMP2K-DT, BCAR1, PDLIM2, CLASP1, COPS7B, AL355102.3, ENSG00000259522,
ATAD5, RRM1, C2orf66, ENSG00000243225, USP14, ARRDC2, MCOLN1, RHEB, SELENOH, PPP3CB, CCDC71L, ATG13, DEPDC4, LIPC, LRP11, ENSG00000272195, ANAPC4, ELF2, CLTA, TUBA1C, MINK1, HBS1L, CCDC162P, FRG1BP, MIA2,
DBN1, PLS1, ZNF232-AS1, SLC12A2, CEP152, MICU2, KIF2A, TAF12, CPE, POC5, ASF1A, PPP4R3B, TRABD, PLEKHO2, RRP1B, NAE1, ENSG00000279986, MAP3K20, AGPAT3, TMSB10, UTP3, RNU7-27P, AGMAT, VAMP1, RNF32-DT,
ST20, UBXN7, LPCAT4, ZNF224, ENSG00000245468, MED27, PCED1B, B4GALNT1, PHLDA1, SYMPK, MAD2L1, TCF15, RRAGA, DOP1A, NUTM1, ANKRD17, ENSG00000215440, C1orf53, RBAK, MIR3180-5, ENSG00000258186, E2F3, CTSH, TZMP1, ENSG00000239614,
ENSG00000183239, HLTF-AS1, TTC4, TRIM4, NR2F6, LINC01671, GPBP1, ENSG00000236527, EML2, ZNF512, APOA2, ZNF789, PCMTD1, HGFAC, STMP1, ZNF219, PCLAF, AARS2, ZDHHC18, STAB2, CCDC7, SOCS4, MRNIP-DT, SPATA4, PFAS,
SRPRA, DISP3, ENSG00000259060, LOC124905173, ZDHHC8, ST6GAL1, POLR3F, ENSG00000202360, FOXS1, SH3KBP1, AL139246.5, WDFY1, GCC2, ELK4, RERE, ID2, ASIC4, RPS28P2, BRD3OS, ZNF613, GNPTG, LCN8, SHC1, GABPA, ZZZ3,
TXNDC11, DMAC2L, AC100778.1, PLPP6, C11orf71, RGS16, DNAJC24, GRB2, HERPUD2, MANEA-DT, AC022509.4, VPS41, STK25, ENSG00000225969, GORAB-AS1, MLH3, MDP1, MIOS, LOC105372988, PTP4A2, RNA5SP146, CHMP6, MAN2A2, KIAA0319L, ENSG00000235021,
ZNF212, RHOT1, ENSG00000256500, AMPD2, DCP1B, AP5S1, SEPTIN9, AL645941.1, ENSG00000144455, CDKN2D, HMBS, STXBP5, RPS17, SLC29A4, LINC01128, CNOT11, ZNF277, PRKAR1B-AS1, EFCAB14, RNF216P1, U2SURP-AS1, TIMM44, PAXIP1, ULK4, ENSG00000280422,
RTL10, MRPL11, ZNF451, SH3BGR, SYNC, ENSG00000267001, CATSPERD, TMA16, HSP90AB1, RCE1, G0S2, ARID1A, ADRM1, NCLN, ZNF133, AC012366.1, ENSG00000280671, AP1S1, ELP5, AC011445.2, PARP10, EBNA1BP2, STOML2, BAD, NAA25,
COA4, ZNF121, ENSG00000260342, LOC124904535, HNRNPA1, CSMD1, RAD54L, ZNF598, TRGV7, CNP, MYNN, THSD4, NDUFAF7, GALNT12, RNVU1-4, ENSG00000225746, AMH, NQO2-AS1, TMEM14B, ATP2B4, ANKMY1, ADGRB1, DST, RNF216, PPP1R15A,
AHSG, TMEM54, ENSG00000249253, CKAP2L, SCIRT, ZC3H14, SPATA41, XPNPEP1, PLEKHG2, MC5R, LIMCH1, MTHFSD, KIAA1958, JAGN1, PRKD2, TRAPPC14, ENSG00000281369, MIR616, TSPAN14, BAZ1B, LOC105374308, ENSG00000258446, ENSG00000254483, MEF2D, AFM,
RNVU1-15, ENSG00000271343, IDH1, SMG1P3, RNU1-1, PRMT1, LOC729732, ABCF1, PHF23, PARK7, AC091045.1, ENSG00000141858, MSH3, TMCC3, SKIDA1, ELAPOR2, MIF4GD, TBX6, SLC30A10, RAB1A, SERPINA1, USP30, KBTBD6-DT, TFIP11, CAND2,
HEY2, CTR9, RETREG2, DNAJB11, LINC00467, TMEM167B, INTS5, KIF22, GOLGA2, ENSG00000250114, ENSG00000279744, CEBPZ, MSH5, UAP1, POLE4, RNU6-1160P, SMG7-AS1, TRABD2B, GUK1, LOC105372480, SMARCA4, EXTL3-AS1, BUD23, ENSG00000245552, GFM1,
RPL31, AL360012.1, MIR191, EMC1, ENSG00000278480, PBRM1, TMEM182, CBX3, KRR1, USP10, TRIM32, RINT1, MIB2, TMEM129, EIF4E, SGO2, ECHDC1, MXD1, AC012358.3, HP1BP3, SLC25A4, GTF3C4, PSMC6, ENSG00000277602, SMIM15,
ENSG00000230658, RPL21P76, ENSG00000238058, ZNF721, POP4, NABP1, ANKRD39, CLTB, RPL35, ENSG00000251569, ABCC13, ACOX3, RASGRP2, CKLF, S100PBP, ENSG00000227938, PMPCA, EMC4, ZFPM1, EMC3, ENSG00000228323, ZNF84, SNRPB2, JMJD1C, ATOH1,
RSRC2, HSDL2, LRRFIP2, APCDD1L, HEATR5A, WNT1, AL138831.2, EXD2, SURF2, TP53I3, PRMT5, ZNF579, RN7SL160P, ARPC1A, ENSG00000239569, ENSG00000231243, MIR4522, ACVR1, PCBP2, ZEB2, LSM4, RRP7A, PTHLH, H2BC8, MTHFR,
SLC35E1, BORCS5, RALGDS, LINC02749, DDX50, AC108134.2, ZNF623, AL137009.1, AC011815.1, SLC44A1, JAG1, SELENOT, ENSG00000272894, PPM1M, TPTEP1, ABCB8, SLC25A35, SEPTIN11, MFF, GAPVD1, CWC25, SACK1A, EXTL3, GAREM2, UBE2J1,
FOXO1B, AC131235.3, GPN1, SKIL, SPIDR, LINC02482, ENSG00000262420, TNFRSF8, WDR70, H4C16, GRM8, VPS28, LOC645967, ZNF432, TXNDC12, GTF2IRD1P1, SERP1, MKRN1, DXO, ENSG00000259943, CFAP251, SLC2A8, LACTB2, IPMK, AMER1,
CNIH2, TMC6, SIN3A, HM13-AS1, DAPK3, KANSL1, EEA1, ATP5PF, ZCCHC8, WBP2, LLGL2, DHRS12, LAMTOR1, LRRC57, SWT1, DDX51, TTC32, WEE2-AS1, ENSG00000260213, RBM23, HEY2-AS1, SNHG20, ENSG00000260778, NUTM2A-AS1, ME3,
LYSMD3, CCSER2, RPL10A, HNRNPA2B1, TRMT2A, FXYD5, ODAD4, COX18, ENSG00000267110, REXO5, ENSG00000253633, ZNF385A, DNPEP, PTK7, ZNF341-AS1, JPX, CDH23, PES1, IL17RC, ARHGEF17, DEPP1, CSTPP1, PTMA, PRR5, DVL2,
DPM2, MARCHF9, RND1, SLC35B4, UPF1, ATP5MF-PTCD1, TMEM263, F11-AS1, RNVU1-31, CCL8, SMPD4P1, NFAT5, UTRN, HIF1A-AS3, MRPL2, HIPK1-AS1, AL031432.3, LMLN, ENSG00000240790, ADAT3, UBP1, CDK17, WFS1, YWHAG, TMEM79,
AC073263.2, AC233280.1, LRRC41, TRIM35, AC110285.6, FIS1, C5orf15, TRAPPC8, TBCA, BOLA1, FBXO17, CROCC, ENSG00000214439, TRPV3, ENSG00000277524, ABI2, ETFRF1, SHARPIN, GTPBP8, SMPD4, DRG2, CARD8, MIEF1, LINC00921, CAT,
ZNF542P, KANSL3, MFSD11, ENSG00000280303, LINC02609, CLDN14, AC091271.1, MYO15A, CDADC1, ENSG00000255432, TRMT1, WDR48, WBP4, STARD4, ATP5MK, BPTF, TMEM191C, AC011603.3, MRGPRG-AS1, MORC1, NLRP2, AGFG1, APH1B, MTSS1, CFAP68,
TRIM46, ENSG00000268266, TDRKH-AS1, IBA57, HTR5A, COX4I1, ENSG00000268061, HMX2, NPW, ZNF710, RALGAPB, POLR1G, GYPE, PNPT1, CAMTA1, ATP7A, TMBIM1, PPP1R15B, MRPL40, ENSG00000232202, SFI1, CCNG1, ENSG00000255136, EPOP, OTUB2,
SRSF2, CCNK, TF, HSD17B6, LRRC27, CAPZA1, TRIB3, SNX1, CACNA1A, AC115522.1, PRKAR1A, MOCOS, CYB5A, STK3, RREB1, MANBA, XAB2, TRMT11, FKBPL, LINC01431, AC244090.3, SANBR, MAGI1, AC242988.1, RPRD1B,
GLB1, NCR3LG1, PDCD2L, CEP63, ENSG00000205534, DNAJC1, MYDGF, TMEM200A, LRRC1, RFC5, MCF2L, MPC2, CHST6, ARF3, MIR3124, ENSG00000169093, VPS53, ENSG00000272523, MAP3K7, CPD, LOC105371083, GAB1, ANKRD40, VAPA, TTI2,
TMEM87B, TOP1, AHRR, ENSG00000279140, VTRNA1-2, C3orf85, NPLOC4, CBY3, CYREN, ELMOD3, MSRB2, EYA3, MRPL4, ANKRD13B, GNG4, CLCN7, ENSG00000280893, PITPNA-AS1, PFKM, GTPBP3, SLC48A1, ERLIN2, TSPAN12, ENSG00000250027, EGLN3,
SNORD59A, SPRTN, ARID2, ZNF202, ENSG00000267059, REL, SLC25A23, SNORD95, SGPL1, DPH7, IKZF4, SLC25A12, PRKAA1, RPS3, ZNF350, AADAT, PPP1R8, TMED9, ZNF79, NOP14, CCDC180, UNC93B1, TAFA1, XXYLT1, TMEM222,
ISY1-RAB43, HIVEP1, NEIL3, FAM124B, ARRB2, ENSG00000279901, HEPH, ZFP30, MIDN, DOCK4, EEFSEC, TMEM237, DHX36, ENSG00000220924, ERAL1, NQO2, SYT16, FCHO2, ITPA, ACTN1, BRF2, TMPRSS3, PKP3, PHF7, ENSG00000282199,
CNTROB, GINM1, FAAH2, CCDC83, ELL2, ANKRD54, EEF1A1, BRCA2, RSL1D1, PLEKHH1, STPG1, ENSG00000213061, HNRNPA0, CRLF1, H1-2, HMGN5, KDM2A, PPP1R12C, STK16, P4HA1, NANS, STAG3, USP11, MIR223HG, ALKBH3,
ENSG00000237126, POGZ, ZNF138, ZNF740, TAF9B, CTTNBP2, NPHP1, NRIP1, MAP4K1, EEF1AKMT3, PELP1-DT, RPS14, PTPRH, HIBCH, AL161937.1, FRMD8, DTL, LRWD1, ETNK1, ATAD3B, PF4, SURF1, SMG5, PPIL6, TSHZ2,
SFT2D3, THUMPD1, STOM, LOC124901582, FANCL, FITM2, SUSD1, UBXN2B, BMAL1, MACIR, ENSG00000283511, TRAK2, RNF115, TXNDC9, ZNF84-DT, KHNYN, ZDHHC1, TAT-AS1, SIRAL2, NUCLEOLIN, ZNF839, YBX1, AAAS, SPAG7, GADD45A,
MIR6799, MARCHF6-DT, NPR1, RPL35AP17, H2AC12, POLR1F, WDR62, CDK5RAP1, PRKDC, KAT2B, OTUD7A, AP000547.3, TUBA1B, SDAD1, NOTCH1, ENSG00000260005, PTRHD1, UQCRQ, TARBP1, TOMM22, CDCA2, C9orf78, ENSG00000254732, HPS4, ENSG00000185168,
WDPCP, STARD9, PTOV1, AL358393.1, PPP1R14B, HERC3, AC068473.5, UBC, SEC24B, GNAL, CCHCR1, SPTBN1, TRMT6, UBE2Q2, RAB11FIP5, ZNF800, GCLM, FBXW2, ENSG00000273596, MED29, ENSG00000260281, CSTF3, KPNA5, RAB18, KIF9,
DNASE2, TMEM234, RILP, TTC7B, TKT, PDE2A, CCDC86P2, SAE1, MAD2L2, EHMT1, NPM1, RASSF1-AS1, AC090970.2, SLX9, ENSG00000266955, ENSG00000261575, ANLN, GEMIN5, FAM220A, MSX2, ENSG00000259130, TVP23C, TMEM131, SRSF7, DNAJB4,
TXNIP, RBBP4, EIF3J-DT, CD164L2, RWDD2B, LGI4, DOCK6, SP3, SMPD4BP, AC010547.2, MED20, PARVB, APTX, AP3B1, BPGM, OBSCN-AS1, CTCF, ENSG00000261071, SPHK1, MIR1538, KCTD15, RNF213, PODXL, LINC01932, H2AJ,
OSBPL6, PURB, DOCK2, RNU6-502P, NGDN, ATP7B, LMBRD1, SKI, WDR97, SNORD50B, SNRPG, CLUH, NLRX1, ENSG00000273049, MTX2, ENSG00000255663, DHCR7-DT, KBTBD6, AC004528.2, CNNM2, ZNF562, ENSG00000255508, CIAPIN1, DHODH, RNVU1-14,
SRP19, OSBPL8, SIX5, ELOVL2-AS1, GNLY, ENSG00000273734, ZNF286A, PAF1, ZNF600, MAPRE3, DUSP22, ENSG00000250644, NUTF2, PPWD1, TPD52, DVL1, MAP2K7, GTF2IP12, NDUFS3, COPS8, MGAT1, RNU6-2, ENSG00000273712, GDPD5, AOPEP,
HNRNPD, IGLV6-57, UBE2V2, ZNF445, PARP6, ATP6AP1, ATG14, TMED10, FTCD, DUBR, TMEM60, ZNF808, SATB2, ENSG00000232879, TK2, LYRM9, EXOC3L1, ENSG00000242198, DTD1, ERBB2, Z97653.1, MRPL38, BAG6, INTS14, BHLHE40,
SF3B2, PHETA1, SIGIRR, ERMARD, ZFAND2A, NISCH, AQR, PPM1H, DYNC2I2, DTX3L, HERPUD1, C16orf46, RNU6-841P, AL358472.4, LUC7L2, ADD2, THAP6, PSD4, DDX19A, SLC35F5, NDUFV1-DT, STK4-DT, POLDIP2, ENSG00000283023, RNF121,
TDRD7, AP001062.2, ZNF580, LAMP1, EIF4EBP3, IPO9-AS1, ENSG00000228327, ATAD2B, AC073283.2, GRHL3, VPS51, ENSG00000224032, ACTR3C, ST6GALNAC4, Z99572.1, TBC1D14, RIOX2, FSCN1, AC022613.2, RANBP1, H2AC13, BICRA-AS2, FOS, DGAT1, NDRG4,
ENSG00000255104, TRMT44, MRPS15, ENSG00000257512, TARS3, TXNL1, EBAG9, NANOS3, MYO10, ZSCAN16-AS1, LOC124900297, AC068418.1, FAM24B, PAXBP1-AS1, SMCHD1, NUP62CL, PRDX1, MBOAT1, NUDCD2, SNRNP70, HACD1, ENSG00000279126, RPL17P41, STK11, RGS9,
GGNBP2, KLHDC10, UBE2E3, TRAPPC12, SEC1P, AP004609.3, AC004160.1, PSMC5, NADK2, EEIG1, MAD1L1, C17orf113, ST7L, AC242426.3, TRPM4, HYAL3, RNF103-CHMP3, RPS10, EPC2, SPINDOC, ZNF181, C4orf46, ICA1, FCGRT, MTF1,
FBXO22, ZYX, PEPD, MIB1, MIR6781, SRA1, KAZALD1, SPRY1, HFE, LINC02983, TUFM, CDH16, RNVU1-2A, PPP1R14A, LPIN2, DRC5, MTHFD1L, MPV17, AC135050.5, RPL31P57, AC114489.1, PRKAR1B, DHRS2, ENSG00000238173, RHD,
RNF138, ACAD9, PPCDC, BOLA3-DT, PSMD1, GMNN, ARHGDIA, RETSAT, PRRC2A, CREB3, PABIR1, COL6A2, AL133343.1, ZNF321P, NAA15, POMT2, NUDT6, HINT3, RPS9, CTSL, RPS12, IBTK, ENSG00000237494, CHCHD1, ENSG00000281620,
NDUFC2, RTBDN, TIGD2, LOC124904701, STARD10, TBCCD1, DLG4, DPM1, MIR4727, AL049840.4, STAT2, BCAM, MIR6879, WIPI2, RAB35, AC026191.1, PPP2R3B, RNU6-696P, PEDS1-UBE2V1, LZTS3, TMCO1, ENSG00000243479, FIBP, ATP6V1E2, MEST,
AC068389.2, ARTN, FBXO34, AL390719.2, PI16, PPIL4, CPS1, NCAPG, CES3, ESRRA, ZGPAT, LINC01600, AKR7A2, FLJ30679, HMGB2, TMEM39A, IGLV1-40, ENSG00000257135, ENSG00000258790, AL121992.2, APOBEC3F, PBX1, OGFR, WIZ, H2BC6,
PDE8A, SMIM12, AC140118.1, MIR4690, CASP2, PTPN11, SETDB2, MIR3681HG, DOCK7, ZP3, S100Z, ATOH8, NT5DC2, DISC1, CPED1, TLCD1, CCDC43, MADCAM1, PRPSAP1, CHTF18, PPDPF, SLC19A2, TXLNG, MAGEB1, AP1G1,
BCL7B, GIHCG, NUP54, CBX2, STAU1, PDE11A, DIS3L2, SLC35F2, GHRHR, Z93930.2, IRAG1-AS1, CHEK2, MIR4674, CDK11B, HSF2BP, MAGOHB, INTS6L, CLU, GARS1, COX19, MAK16, CLTC, ZNF784, PLXDC1, FHL3,
LINC01285, ENSG00000277830, PFKFB2, STMN3, CYP2S1, CHD1L, INTS7, FXR1, STX3, ENPP3, GPAM, KIF5A, PKD1L2, PSME3, OSGIN2, TMX4, ENSG00000253552, EEF2, AC131934.1, RAPGEF1, ENSG00000279164, ENSG00000244619, FEM1A, ZNF696, JARID2,
LINC03057, CUEDC2, PBK, RPP21, AP000777.2, USP9X, ZNF835, GTF2IP4, PHC1, ENSG00000217801, BCL6, UFD1-AS1, ZNF286B, MICAL1, SLC9A7, SYT10, LDHD, AC012313.9, DENND4C, KIF3A, STN1, SLC35B2, RNU6-794P, P3H1, HARBI1,
ENSG00000280017, LRRC59, SLC12A2-DT, PIK3CA, CCDC92B, H4C3, ZNFX1, IPPK, CHLSN, IFRD2, CNBD2, MYEOV, ACHE, NDUFC1, ENSG00000231770, TRGV2, RHBDF1, POLG-DT, MIER1, TLN1, AC092068.1, LINC02166, CD46P1, ZKSCAN1, ITGB4,
CNTNAP2, RHOB, LONP1, POM121, PDE3B, CCT4, CRBN, MIR1302-3, MIR4515, GTF2H1, RNASEH1, GXYLT1, SKA2, SEC24D, LRIG3-DT, AL049536.1, GGA1, ENSG00000272869, CEBPB, RMI2, AL136141.1, LINC01270, HSP90B1, IFITM2, SRI,
VCPKMT, SULF2, HOXA5, ENSG00000233396, RNVU1-28, AC011840.2, OSBPL9, MIR301B, NCBP2, NDUFS7, MCCC1, SPOP, VPS25, NFASC, NDUFV2, FARS2, PARVG, TMEM248, STAP2, ADK, PSMG3-AS1, KHDRBS1, ENSG00000279430, ELOVL5, ITFG1,
GPR39, ENSG00000283332, HTD2, PEX1, SNHG16, ETV6, TMEM18-DT, ENSG00000255921, ENSG00000280129, ZNF426, RCC2-AS1, ECE1, LOC100419928, FGF8, KATNBL1, KIF16B, KICS2, RNF2, DENND4A, MXI1, H2AC25, UBB, LRRC42, ENSG00000241146, ATP2B1-AS1,
SLC25A32, CCAR2, CDK6, AC100872.2, SLC75A1, IDH1-AS1, FOXQ1, METAP2, SYPL1, ENSG00000283352, TVP23B, AAK1, AL356753.1, HEMK2, KRT77, CR1L, ENSG00000227398, ATPAF2, EIF2AK1, RDH10-AS1, PTPRN, MFSD12, STAM-DT, LOC124903629, ENSG00000248275,
PEX6, ADAM15, NDUFB6, ZNF8, SAFB2, EPHB3, MCMBP, CSRNP1, CDRT15P3, SNORD118, GDF9, LINC03065, FLNA, MED23, ZNF326, PDZD8, ENSG00000259826, DLGAP1-AS6, COX6C, AP003500.1, TAMM41, TMEM186, F2RL1, JOSD2, RPS28,
LUCAT1, SLC39A14, FBXO4, UGDH-AS1, AC135178.4, ESCO2, AC245014.3, KRABD3, ENSG00000260274, CUX1, FLJ40194, SPINT2, MCM3, MRFAP1, COMMD2, CENPP, WDR6, SMIM14, PSMD12, HPN, THEM6, MYO1B, MOK, QTGAL, ZNF367,
BCDIN3D-AS1, ARRDC3-AS1, PINX1, RANGAP1, RPL22, CIAO3, MNX1, AC134772.1, TIMM8B, GOLGA3, KLC2, OSBPL3, NFYA, SLC3A2, ING5, IGDCC4, SLC30A5, PGPEP1, DNAJC19, CCNL1, TSC22D2, H4C11, TMEM263-DT, GLUD1P2, DROSHA,
POLM, KCTD10, UBE2F-SCLY, ENSG00000229112, CTPS1, PSORS1C1, ST13P15, ZNF746, ENSG00000274836, CLCN6, ENSG00000237298, NEDD4L, UBA1, ASL, COMMD4, NDE1, TMUB2, NOC2L, SLC12A6, ZNF778-DT, TM2D3, AUH, SLC33A2, LOC100130612, H2BC4,
ENSG00000198948, GALNS, MED13, COA6-AS1, MITF, RPL12, CTDP1-DT, ENSG00000261427, KLHL24, ENSG00000276225, LYST, CES5A, PYGO2, ATF7-NPFF, COQ7, TMCC2, BAIAP2-DT, GULP1, HDAC4-AS1, ZNF570, NCOR2, GLI4, TFPT, ENSG00000236008, TRIP11,
PRPF19, TAF5L, SEC31A, SEPTIN1, LIPT2, MDH1B, SSB, LOC124904522, ENSG00000279407, POLE2, STARD6, RO60, GPD1L, RBL2, SNRPA1-DT, EDF1, ASGR1, WFDC2, BZW2, GLT8D1, NKD2, SLC2A1, FAM131C, ENSG00000228616, ENSG00000261514,
STT3A, JAK1, PPP1R12A, GPD2, MIDEAS, PCGF3, AC015795.1, PRIM1, NFIA, EBF1, SERINC5, PPIA, METTL2A, ERMAP, C3orf86P, OST4, TBP, TDRKH, PEX2, ARL6IP6, CCN5, BUD31, ENSG00000248503, TNPO1, USP3,
PITPNM1, ENSG00000272657, CHPF, FRS3, SLC39A3, POMT1, TAF4, TNFRSF21, ENSG00000260233, ZNF236-DT, FCHSD2, DIDO1, SUMO2, NOL4L, HMGXB4, SIKE1, RNF44, TPRG1LP1, PIGO, AL513211.1, SEMA3B, ENSG00000257155, SLC27A5, ZNF426-DT, ENSG00000256810,
KLHL35, LBX2, ATM, TMEM138, AC136443.3, AC096920.1, EAPP, ENSG00000124593, ST7-OT4, PTCD1, LRRC14, SWI5, RNU4ATAC, DCPH1, AC112220.2, KMT2B, PGBD4, ZNF513, ZNF555, IQCC, ARL2BP, KAT6B, IER5, BCL9L, GIN1,
COA6, ENSG00000269646, TMEM221, TICAM1, SCN5A, UPF3A, ETFDH, ENSG00000271361, VPS37D, CHTF8, KCNC3, CBX4, ENSG00000283590, LOC124906712, NIPAL3, GSTZ1, IL36RN, CLCN3, CCDC148, EFCAB13, IQANK1, ZNF33B, ZNF529-AS1, RBM48, LGALS1,
SSU72, PSMC2, ERBIN, ENSG00000204528, ENSG00000230955, PIM3, AC010761.2, DSCR9, SUPT5H, ENSG00000279988, SCARNA16, ENSG00000235790, EPC1-AS1, SAXO1, PLEKHA4, CD22, ARF4, MTRR, NCDN, ZBTB38, CEP295, MRPS17, POLQ, CLK3, CDC42SE2,
UQCR11, ADAP2, BAP1, SLC36A1, PURG, LINC00886, FLJ13224, CFAP57, ABCA15P, LAMTOR5, ORMDL1, CETN2, GPNMB, CEP83, NAT10, TCEAL9, EIF5A2, ANKRD36B, TRGV5, TP73, AC015936.2, NPPB, ENSG00000177418, KLHL11, C9orf85,
C2CD2, CKAP2, RPL35P5, AMHR2, PSMA4, PCID2, TARS2, MRPS31P5, LILRB4, IQCN, PIK3R3, USP27X-DT, ENSG00000204709, FUBP1, PLAGL2, ANG, ANKRD46, FAM86HP, VPS29, ABHD3, JOSD1, SNHG7, MRPL3, SNAI1, IER2
